Avian hepatitis E virus chicken/United States/Meng: curated Gene Ontology annotations
Source: UniProt-GOA
Evidence codes: ISS sequence or structural similarity

extracellular region (cellular component, GO:0005576)
- ORF2 (Pro-secreted protein ORF2): located in, ISS

host cell Golgi apparatus (cellular component, GO:0044177)
- ORF2: located in, ISS

host cell cytoplasm (cellular component, GO:0030430)
- ORF1 (Non-structural polyprotein pORF1): located in, ISS
- ORF2: located in, ISS

host cell endoplasmic reticulum (cellular component, GO:0044165)
- ORF2: located in, ISS

host cell endoplasmic reticulum membrane (cellular component, GO:0044167)
- ORF3 (Protein ORF3): located in, ISS

host cell nucleus (cellular component, GO:0042025)
- ORF2: located in, ISS

host cell plasma membrane (cellular component, GO:0020002)
- ORF3: located in, ISS

host cell surface (cellular component, GO:0044228)
- ORF2: located in, ISS
